Disease: mitochondrial trifunctional protein deficiency 2
Species: Danio rerio
Database: Alliance of Genome Resources disease annotations
Description: A mitochondrial trifunctional protein deficiency that has material basis in homozygous or compound heterozygous mutation in the HADHB gene the beta subunit of the mitochondrial trifunctional protein, on chromosome 2p23.3.
Identifier: DOID:0060999
Synonyms: MTPD2; trifunctional protein deficiency, type 2
Parent terms: is a mitochondrial trifunctional protein deficiency
Evidence codes: IEA electronic annotation

Associated genes (1):
- hadhb (hydroxyacyl-CoA dehydrogenase trifunctional multienzyme complex subunit beta): implicated via orthology, IEA based on HADHB (Hsa)
